GO term: fatty-acyl-CoA catabolic process
Species: Macaca mulatta
Database: Gene Ontology annotations
Description: The chemical reactions and pathways resulting in the breakdown of a fatty-acyl-CoA, any derivative of coenzyme A in which the sulfhydryl group is in thiolester linkage with a fatty-acyl group.
Identifier: GO:0036115
Synonyms: fatty-acyl-CoA breakdown; fatty-acyl-CoA catabolism; fatty-acyl-CoA degradation
Parent terms: is a fatty-acyl-CoA metabolic process; is a sulfur compound catabolic process; is a purine-containing compound catabolic process; is a nucleoside phosphate catabolic process; is a fatty acid derivative catabolic process
Child terms with annotated genes: medium-chain fatty-acyl-CoA catabolic process (2); long-chain fatty-acyl-CoA catabolic process (1); butyryl-CoA catabolic process (1); propionyl-CoA catabolic process (2)
Aspect: biological process
Evidence codes: IEA electronic annotation

Genes annotated directly (1):
- FITM2 (fat storage inducing transmembrane protein 2): involved in, IEA

Further genes annotated to more specific terms (3):
- NUDT7 (nudix hydrolase 7)
- MMUT (methylmalonyl-CoA mutase)
- ACOT7 (acyl-CoA thioesterase 7)
